# DATISCETIN

Organism: Homo sapiens
Source: Probes & Drugs

Targets (4):
- APP (amyloid beta precursor protein): biochemical pActivity 4.26
- AURKB (aurora kinase B): biochemical pActivity 4.75
- TAS2R14 (taste 2 receptor member 14): agonist; biochemical pActivity 5.0
- TAS2R39 (taste 2 receptor member 39): agonist; biochemical pActivity 4.38
